MP_ABNORMAL_LYMPH_NODE_MEDULLARY_CORD_MORPHOLOGY
Mus musculus, MSigDB 2026.2.Mm, Mammalian Phenotype Ontology

any structural anomaly of the dense rope-like structures of lymphatic tissue located between the medullary sinuses in the medulla of a lymph node

Exact source: MP:0011224

Members (6):
Cebpb Cxcr2 Foxp3 Fzd9 Hr Il10rb
